Organism: Homo sapiens
Source: ChEA3 tissue library, pancreas
Content: genes co-expressed with the factor in samples of this tissue

Co-expressed genes (300):
G3BP2, ZNF322, KLHL9, POLR2B, KAT14, EIF4B, KIAA0232, SPIN1, ZBTB6, TOP2B, MFAP3, CSDE1, LYSMD3, ZSCAN23, RAD23B, C21orf91, PRRC1, ZSCAN12, TMEM170B, ELMOD2, WDR82, SPOPL, CDK14, UNC119B, SPART,
PJA2, LONRF1, FEM1B, SLC39A7, YTHDF3, KIDINS220, EXOC5, ATXN7L3B, RCBTB1, GCC1, SLAIN1, CDC42, DENND11, TMEM263, FHIP2A, CANX, ZNF770, TVP23C-CDRT4, KLHL2, WDR48, CLTC, PPP1CB, ZNF518B, CLCN3, ZNF607,
TM9SF3, INPP5F, PTAR1, TNKS2, ZNF510, MIER3, ATP6V1A, CSTF2T, ZDHHC17, CPD, SMARCA5, LIG4, PANK3, FBXO38, TRIM23, SOCS5, CAPN7, ENPP4, PRKAR1A, KLHDC10, TMED7, TRAM1, SOCS4, CGGBP1, SUCO,
SMAD4, SPTY2D1, FAM8A1, ACTR8, SAMTOR, CLCN4, ZFYVE9, ATRN, CTNNB1, ZNF197, GXYLT1, BTRC, EXOC2, NAA30, CTD-2331H12.5, SCRN1, METTL14, GNS, ZNF304, DDX3X, GFPT1, ATF2, OR2C3, CAND1, COPB2,
CRKL, RTL6, MTMR6, MPDZ, TIGD2, SCARB2, ZNF572, CASD1, TRAPPC11, SLC25A24, CREB1, ZRANB1, PPP4R2, CAMK2D, FAM169A, ZNF24, OSBP, ZDHHC2, IFT70A, SAP30L, DHX40, FUBP1, ARPP19, GPR107, CDC50A,
RANBP6, TMEM184C, MSANTD4, EDEM1, EFL1, ASB7, TMTC3, HMG20A, ZNF697, MED23, MARCHF7, PAFAH1B1, PDCL, ZFP62, PCDHA6, RMND5A, SMAD5, ZMYND11, COPB1, ZNF45, SLC39A9, SLC39A6, HIPK3, CPNE3, BMI1,
SC5D, PCDHB3, DNAJC6, RYBP, GTF2A1, SORT1, USP47, PPP1R15B, ZKSCAN2, FAM91A1, ILRUN, ZNF317, DYNLL2, CCNT1, RPRD1A, DDX6, DYRK2, SLC25A46, PPP4R3A, CHIC1, RGL1, NFYA, SERINC1, LMAN1, RC3H2,
IFT70B, STAM2, VPS54, DIP2B, MSL2, NEO1, PAM, ARMH4, GPR27, TRAF6, GOLPH3, ELOVL4, FBXL3, PIKFYVE, TM9SF2, TMX2P1, SLC22A15, COG3, SEC22B, TBC1D9, OBI1, FNBP1L, ACBD3, RAP2A, NUDT12,
MTNAP1, PRICKLE2, DHX15, EIF4EBP2, IPMK, PTBP3, SETD7, USP38, RAPGEF2, MEI4, ZNF420, PKD2, FAM120B, ATP10D, RPS6KC1, RNF6, RAB3GAP1, ARFGEF2, STAG1, ARCN1, ZNF664, SMIM13, HSD17B4, EPC2, PUM2,
PPP4R3B, MAP2K4, CDV3, MYO1B, KIF3B, MORF4L1, GOPC, API5, OXSR1, SCYL2, LNPK, DMXL1, ZBTB41, CMTM4, SMARCAD1, EXD2, YPEL2, IST1, WASHC4, NRAS, POLR2M, MEGF9, RPS11, MTMR3, ZIK1,
GZF1, DNAJC3, RP11-835E18.4, GCNT4, ZNF227, STARD4, ZNF845, APPL1, AP5M1, TNKS, NCKAP1, AC011330.5, AFF4, RANBP2, DCTN4, RRM2B, DUSP16, CHUK, PPP1R8, AKAP11, HSDL1, COPA, ELAPOR2, LEMD3, ITCH,
WDR47, GOLM2, CAB39L, EAF1, TCAF1P1, STX3, HNRNPK, CERT1, EFR3A, ZFP91, GPRASP3, PLEKHB2, HIPK1, EXOC6, SP3, GNA13, MAGEE1, ZDHHC20, LMBRD2, HOOK1, UFL1, TMEM167A, NBR1, ATP7A, SEPTIN2

Transcription factor: ZNF354C (zinc finger protein 354C)
